Organism: Mus musculus
Source: miEAA, GO Annotations indirect mature

microRNAs (61):
mmu-let-7b-5p, mmu-miR-10a-5p, mmu-miR-1192, mmu-miR-1264-3p, mmu-miR-129-5p, mmu-miR-132-3p, mmu-miR-133a-3p, mmu-miR-136-5p, mmu-miR-140-5p, mmu-miR-149-5p, mmu-miR-155-5p, mmu-miR-15a-5p, mmu-miR-15b-5p, mmu-miR-16-5p, mmu-miR-181a-5p, mmu-miR-185-5p, mmu-miR-186-5p, mmu-miR-1907, mmu-miR-1943-5p, mmu-miR-195a-5p, mmu-miR-1a-3p, mmu-miR-200b-3p, mmu-miR-200c-3p, mmu-miR-206-3p, mmu-miR-217-5p,
mmu-miR-22-3p, mmu-miR-223-3p, mmu-miR-2861, mmu-miR-29a-3p, mmu-miR-29b-3p, mmu-miR-29c-3p, mmu-miR-3071-5p, mmu-miR-3087-3p, mmu-miR-30e-5p, mmu-miR-3101-5p, mmu-miR-3110-5p, mmu-miR-322-5p, mmu-miR-324-3p, mmu-miR-340-5p, mmu-miR-3470b, mmu-miR-3473a, mmu-miR-3473c, mmu-miR-362-5p, mmu-miR-369-5p, mmu-miR-429-3p, mmu-miR-493-3p, mmu-miR-495-3p, mmu-miR-497a-5p, mmu-miR-503-5p, mmu-miR-5101,
mmu-miR-511-3p, mmu-miR-5119, mmu-miR-5125, mmu-miR-669f-3p, mmu-miR-683, mmu-miR-717, mmu-miR-741-3p, mmu-miR-758-3p, mmu-miR-7b-5p, mmu-miR-882, mmu-miR-9-5p

microRNA set: epigenetic regulation of gene expression (GO:0040029)
